Organism: Homo sapiens
Source: miEAA, miRTarBase mature

microRNAs (18):
hsa-miR-6833-3p hsa-miR-6875-3p hsa-miR-1236-3p hsa-miR-4768-5p hsa-miR-548b-3p hsa-miR-3912-5p hsa-miR-6817-3p hsa-miR-129-5p hsa-miR-4511 hsa-miR-6873-3p hsa-miR-6515-3p hsa-miR-7110-3p hsa-miR-4778-3p hsa-miR-4716-5p hsa-miR-6834-3p hsa-miR-3668 hsa-miR-942-5p hsa-miR-4776-3p

microRNA set: BICC1
